# C-X-C chemokine receptor CXCR4 signaling pathway

Organism: Bos taurus
Source: Gene Ontology annotations
Aspect: biological process
Evidence codes: IEA electronic annotation

The series of molecular signals initiated by a the C-X-C chemokine type 4 receptor on the surface of a cell binding to one of it's physiological ligands, and ending with the regulation of a downstream cellular process, e.g. transcription.

Genes annotated directly (1):
- LYN (LYN proto-oncogene, Src family tyrosine kinase): involved in, IEA

Further genes annotated to more specific terms (4):
- A0A3Q1MPC7
- CXCR4 (C-X-C motif chemokine receptor 4)
- ENTREP1 (endosomal transmembrane epsin interactor 1)
- WBP1L (WW domain binding protein 1 like)

Identifier: GO:0038159
Synonyms: CXCR4 signaling pathway
Parent terms: is a chemokine-mediated signaling pathway
Child terms with annotated genes: CXCL12-activated CXCR4 signaling pathway (4)
